Cell type: Endothelial cell, Non-Vasculature
Species: Mus musculus
Database: CellMarker 2.0
Cell Ontology: CL:0000115
Papers: Single-Cell Transcriptome Analysis Reveals Embryonic Endothelial Heterogeneity at Spatiotemporal Level and Multifunctions of MicroRNA-126 in Mice. Arteriosclerosis, thrombosis, and vascular biology 2022 (PMID 35021856)
Tissue: Non-Vasculature
Condition: normal

Marker genes (3):
- Dlk1 (delta like non-canonical Notch ligand 1): experiment (PMID 35021856)
- Ptn (pleiotrophin): experiment (PMID 35021856)
- Col1a1 (collagen, type I, alpha 1): experiment (PMID 35021856)
